# regulation of hormone levels (GO:0010817)

Organism: Mus musculus
Source: miEAA, GO Annotations indirect mature

microRNAs (23):
mmu-miR-1187, mmu-miR-17-5p, mmu-miR-1927, mmu-miR-1930-5p, mmu-miR-329-3p, mmu-miR-362-3p, mmu-miR-377-3p, mmu-miR-466a-5p, mmu-miR-466d-5p, mmu-miR-466e-5p, mmu-miR-466f-3p, mmu-miR-466i-3p, mmu-miR-466i-5p, mmu-miR-466k, mmu-miR-466l-5p, mmu-miR-466m-3p, mmu-miR-466n-3p, mmu-miR-466o-3p, mmu-miR-466p-5p, mmu-miR-466q, mmu-miR-500-3p, mmu-miR-501-3p, mmu-miR-677-5p
